Pluripotent stem cell, Embryoid body
Homo sapiens, CellMarker 2.0

Cell Ontology: CL:0002248
Papers: A novel strategy for enrichment and isolation of osteoprogenitor cells from induced pluripotent stem cells based on surface marker combination. PloS one 2014 (PMID 24911063)
Tissue: Embryoid body
Condition: normal

Marker genes (1):
- ALPL (alkaline phosphatase, biomineralization associated): reported as TNAP; experiment (PMID 24911063)
